Organism: Homo sapiens
Source: miEAA, GO Annotations indirect mature

microRNAs (38):
- hsa-miR-1262
- hsa-miR-1295b-3p
- hsa-miR-148a-3p
- hsa-miR-15a-3p
- hsa-miR-195-5p
- hsa-miR-3120-5p
- hsa-miR-320a-3p
- hsa-miR-330-5p
- hsa-miR-335-5p
- hsa-miR-3664-5p
- hsa-miR-3672
- hsa-miR-4252
- hsa-miR-4330
- hsa-miR-4522
- hsa-miR-4668-5p
- hsa-miR-4701-3p
- hsa-miR-4717-5p
- hsa-miR-4793-3p
- hsa-miR-4797-5p
- hsa-miR-488-5p
- hsa-miR-508-5p
- hsa-miR-542-3p
- hsa-miR-5586-3p
- hsa-miR-5704
- hsa-miR-6510-3p
- hsa-miR-6512-3p
- hsa-miR-661
- hsa-miR-6720-5p
- hsa-miR-6736-5p
- hsa-miR-6742-3p
- hsa-miR-6776-5p
- hsa-miR-6849-3p
- hsa-miR-6864-3p
- hsa-miR-6888-3p
- hsa-miR-759
- hsa-miR-766-3p
- hsa-miR-7703
- hsa-miR-873-3p

microRNA set: structural constituent of tooth enamel (GO:0030345)
